# SLC25A46

Organism: Homo sapiens
Source: Enrichr library BioPlex 2017
Set type: proteins that physically interact with the named protein or belong to its complex
Resource: http://bioplex.hms.harvard.edu/

Genes (16):
SLC5A8 SLC37A3 SLC22A9 SLC15A1 TACR1 OPRM1 SLC22A6 IL13RA2 ERGIC3 PDCD1 APLNR PTGIR SLC1A5 GCNT1 P2RX2 SLC22A16
